Myeloid Neoplasm
Homo sapiens, Harmonizome dataset DisGeNET Gene-Disease Associations

Link: https://www.disgenet.org/browser/0/1/0/C2827356
Set type: disease
Association: gene-disease associations curated from genetic association studies
Measurement: genetic association by data aggregation from genome-wide association and other genetic association studies

Genes (82):
- ABL1 (ABL proto-oncogene 1, non-receptor tyrosine kinase)
- ACVR1 (activin A receptor type 1)
- ASXL1 (ASXL transcriptional regulator 1)
- BCOR (BCL6 corepressor)
- BCORL1 (BCL6 corepressor like 1)
- BCR (BCR activator of RhoGEF and GTPase)
- CCDC28A (coiled-coil domain containing 28A)
- CCDC88C (coiled-coil and HOOK domain protein 88C)
- CCP110 (centriolar coiled-coil protein 110)
- CD38 (CD38 molecule)
- CD6 (CD6 molecule)
- CDC42EP1 (CDC42 effector protein 1)
- CEBPA (CCAAT enhancer binding protein alpha)
- CEP43 (centrosomal protein 43)
- CHTOP (chromatin target of PRMT1)
- CNTRL (centriolin)
- CSF1R (colony stimulating factor 1 receptor)
- CSF3 (colony stimulating factor 3)
- CUX1 (cut like homeobox 1)
- DDX41 (DEAD-box helicase 41)
- DNMT1 (DNA methyltransferase 1)
- EGR1 (early growth response 1)
- EPHB2 (EPH receptor B2)
- ETF1 (eukaryotic translation termination factor 1)
- ETV6 (ETS variant transcription factor 6)
- EVI2A (ecotropic viral integration site 2A)
- FGFR1 (fibroblast growth factor receptor 1)
- FGFR1OP2 (FGFR1 oncogene partner 2)
- FGR (FGR proto-oncogene, Src family tyrosine kinase)
- FIP1L1 (factor interacting with PAPOLA and CPSF1)
- FLT3 (fms related receptor tyrosine kinase 3)
- FOXM1 (forkhead box M1)
- GATA2 (GATA binding protein 2)
- GRB2 (growth factor receptor bound protein 2)
- HNF4A (hepatocyte nuclear factor 4 alpha)
- HOXA10 (homeobox A10)
- IL9 (interleukin 9)
- JAK2 (Janus kinase 2)
- JUN (Jun proto-oncogene, AP-1 transcription factor subunit)
- KIT (KIT proto-oncogene, receptor tyrosine kinase)
- KMT2A (lysine methyltransferase 2A)
- MAPK1 (mitogen-activated protein kinase 1)
- MECOM (MDS1 and EVI1 complex locus)
- MEFV (MEFV innate immunity regulator, pyrin)
- MET (MET proto-oncogene, receptor tyrosine kinase)
- MYBL2 (MYB proto-oncogene like 2)
- MYO18A (myosin XVIIIA)
- NPM1 (nucleophosmin 1)
- NR4A1 (nuclear receptor subfamily 4 group A member 1)
- NR4A3 (nuclear receptor subfamily 4 group A member 3)
- NTRK1 (neurotrophic receptor tyrosine kinase 1)
- NUMA1 (nuclear mitotic apparatus protein 1)
- PAFAH1B1 (platelet activating factor acetylhydrolase 1b regulatory subunit 1)
- PCM1 (pericentriolar material 1)
- PDGFRA (platelet derived growth factor receptor alpha)
- PDGFRB (platelet derived growth factor receptor beta)
- PHF6 (PHD finger protein 6)
- PIK3CG (phosphatidylinositol-4,5-bisphosphate 3-kinase catalytic subunit gamma)
- PIP4K2A (phosphatidylinositol-5-phosphate 4-kinase type 2 alpha)
- PRKCA (protein kinase C alpha)
- PRKCB (protein kinase C beta)
- PRR14L (proline rich 14 like)
- PRRT2 (proline rich transmembrane protein 2)
- PTPN11 (protein tyrosine phosphatase non-receptor type 11)
- RAB8A (RAB8A, member RAS oncogene family)
- RPN2 (ribophorin II)
- RUNX1 (RUNX family transcription factor 1)
- SCT (secretin)
- SF3B1 (splicing factor 3b subunit 1)
- SMAD5 (SMAD family member 5)
- SRSF2 (serine and arginine rich splicing factor 2)
- STAT5B (signal transducer and activator of transcription 5B)
- TET2 (tet methylcytosine dioxygenase 2)
- TFAP2C (transcription factor AP-2 gamma)
- TPR (translocated promoter region, nuclear basket protein)
- TRIM24 (tripartite motif containing 24)
- U2AF1 (U2 small nuclear RNA auxiliary factor 1)
- WT1 (WT1 transcription factor)
- YWHAE (tyrosine 3-monooxygenase/tryptophan 5-monooxygenase activation protein epsilon)
- ZFP36L1 (ZFP36 like 1 zinc finger CCCH-type)
- ZMYM2 (zinc finger MYM-type containing 2)
- ZMYND10 (zinc finger MYND-type containing 10)
